Organism: Gallus gallus
Source: Gene Ontology annotations
Aspect: molecular function
Evidence codes: IBA biological aspect of ancestor

Genes annotated directly (1):
- SNAPC3 (small nuclear RNA activating complex polypeptide 3): enables, IBA

GO term: bent DNA binding
Binding to DNA in a bent conformation.
Identifier: GO:0003681
Parent terms: is a DNA binding
